# ZBTB10 (zinc finger and BTB domain containing 10)

Organism: Homo sapiens
Source: ChEA3 tissue library, lymphatic
Content: genes co-expressed with the factor in samples of this tissue

Co-expressed genes (300):
SNX25, MAPK6, ARRDC3, TP53BP2, ODC1, OR8C1P, CCNT1, ARL5B, G3BP2, RP5-1100E15.4, AFF4, RASSF3, APPBP2, SETD7, PALS1, ETV3, NDRG1, PRDM4, TSPYL1, ATMIN, GNA13, KIAA0232, SEC24B, TRIM23, KLKP1,
RP11-142C4.5, RP11-142C4.4, SNTB2, ELK4, OTUD1, AMD1, FBXL14, PSME4, HOMER1, NKX3-1, CFAP97, ELOVL7, KLHL15, LY9, TTC3, ZNF331, SERINC5, ZNF165, RNF38, SECISBP2L, NECTIN4-AS1, RP11-629O1.4, RP11-744K17.8, IGHV7-34-1, ENDOD1,
DBIL5P, ATP11B, TCP11L2, TOPORS, PGM3, RP11-427P5.3, GTF2A1, CCNI, SAR1B, PDE4B, RP11-726G23.12, AHCYP8, ANKRD37, RP11-285M22.2, SCAF8, RP11-140C18.2, AP1G1, CYP4F27P, CTA-444M12.3, AC018865.11, WNK3, PPTC7, FEM1C, GLYATL1P2, MIA3,
GSPT1, HBP1, WSB2, HEBP2, RP11-346C16.6, RAB21, PRXL2C, KLK4, GLYATL1P4, ACACA, RNF225, ZDHHC23, MXI1, CH17-38B12.4, SLAIN2, CDK19, MAOA, TMCC1, RPL12P20, RHOU, RP11-599B13.9, NUP98, TLK2, COX6CP15, PIK3CA,
ZDHHC2, NR4A2, UBQLN1, WWP1, CLDN12, COX6CP1, PPFIBP2, MTMR12, RANBP2, PDE10A, RP11-1281K21.3, MBOAT2, CLDN8, RP11-1315F8.2, RP11-34H11.6, LOC401913, FGF9, HMGN1P12, FRYL, CYP4F30P, MAGEA2B, SAMD8, PGBD4P8, C1orf116, SPDEF,
MALT1, TMEM33, ABCC4, IGLV11-55, RP11-15B17.2, ABHD2, AC104058.1, KLK2, ARFGEF3, ATG12P2, ARHGAP42P1, CHPT1, RP11-158M2.6, KCNN2, LIMCH1, RP11-123N4.4, TMEM125, AC067940.1, KLHL24, ACSL3, SESN3, HES6, GCFC2, KLK3, USP24P1,
BRAF, PPM1A, ZNF812P, SLC45A3, RP11-433A19.2, DMXL1, TRIM53BP, CNST, OR8B1P, GTF2IP6, CTD-2265D6.2, BDP1, OTUD7B, BPNT2, RAB6C-AS1, MTND3P2, RABGAP1, TMPRSS2, SORD, TRIM49D1, UGT2B28, ERBIN, PLPP5, HGSNAT, RP1-207H1.2,
CHRNA2, ZBTB24, SLC38A2, COX7B2, NCAPD3, ARID5B, GAGE12H, RP11-78F17.3, WHAMM, KPNA4, ZNF844, UAP1, TPD52, VN1R83P, PDZD8, PANK3, RPL31P60, ELF1, LIN7C, GTF2IP3, CTD-2522B17.8, KB-1562D12.3, MTND5P20, RP1-261G23.4, STX19,
ZNF639, BACH1, OR8F1P, SETD2, LAMA3, DKKL1, OR8G3, PLA2G4F, RP11-419C19.1, FAM90A10, USP25, ZNF519P2, TRIM49D2, ANKRD17, TBC1D1, OR10D3, CCDC186, PPP1CB, C9orf72, POTEI, RP11-700F16.2, OR8X1P, SNN, MED13, CARTPT,
GPRASP2, TOR1AIP2, UBR5, YOD1, PCDHGB1, AGO1, OR8D1, RP11-566K19.8, CREB3L4, RP11-26J3.4, TRIM36, WI2-2118C23.2, NPBWR2, HLA-U, NRSN1, RP11-566K19.11, OR52E7P, ZBTB41, ZSWIM6, KLF2P3, GAGE13, GLYATL1B, CLCN3, APPL2, RP11-480I12.2,
DNAJC19P5, RP11-268G12.2, C17orf107, HECTD1, SERPINB9, OR7E22P, GS1-594A7.5, PEX10, RBM27, RP11-613F22.6, PHF2P2, PELI1, DCUN1D4, ZHX2, SP9, ZNF609, PRPS1P2, RALGAPA1, IGLVVI-22-1, TRGJP, RLF, DNAJC21, KDM6B, USP24, KCTD20,
SESTD1, MAGEA12, OSBP, RPL36AP33, RP11-20I6.1, SGTB, POTEB, RP11-137L10.5, PATE1, OR52E4, CLGN, UGT2B24P, RP11-673D15.7, CXADRP2, SHROOM3, OR8B4, RP11-548K12.3, GPR158, SGK3, RP11-812E19.5, TRIM53AP, RGS2, MTCO1P29, MID2, REPS2
